Transcription factor: ZNF585A (zinc finger protein 585A)
Species: Homo sapiens
Database: ChEA3 tissue library, cervix
Content: genes co-expressed with the factor in samples of this tissue

Co-expressed genes (300):
GAPT, NOD2, APOBEC3G, LILRA2, FRMPD3, HAVCR2, FGF23, RNASE2, Z97634.3, FCGR2C, BST1, DOCK2, CLEC12A, IRAK3, TLR2, NSUN3, ZNF267, CCDC74A, PRKCB, TMSB4XP4, SGK3, LPAR6, ZNF385C, CTD-2287O16.1, CD36,
MYO9A, NCF2, LPAR4, MRPS18C, S100A12, AC091633.2, SHLD1, MAFF, SINHCAFP3, MTCO2P12, CLVS1, ANKRD44, SLA, KLHL6, CD48, CHURC1-FNTB, RASGEF1B, RALYL, CASP1, CCL2, NEDD4L, RP11-139K1.2, GRIN2B, AC016708.2, COX16,
TLR8, RPL10P1, CD52, QTMAN, FAM161B, DPH3, NEUROD2, AC090498.1, CD300E, KCNJ15, C1orf162, ABRACL, ZNF701, RP11-588L15.1, VSIG4, RUNX3, RPL24P2, PECAM1, CTD-2061E19.1, GIMAP7, EAF2, FAM74A4, SNAP23, RP11-44F14.1, AC073055.2,
FAM204A, CYTIP, LLPH, GIMAP2, CDC26, MAP3K13, ANKRD22, SDCCAG8, TPMT, LY86, TREM1, TFEC, LYSET, RSU1, RP11-706O15.8, CTSS, RP11-809N15.3, FCGR3A, MRC1, PIK3R5, LGALS2, ZNF708, LPXN, CAMK2B, NLRP3,
DOCK10, AOAH, TYW1B, SERPINB8, COX17, MS4A6A, ANAPC10, LAP3, AHDC1, S100A8, CYLD, CLEC7A, MTIF3, MAFB, RP11-20O24.1, CHN2, RP11-405L18.4, CLEC5A, IRF8, LY96, ZPR1, CD69, BMPR1B, TIPE2, TTC7B,
FGL2, PIK3AP1, AK9, GMFG, F5, AC016739.2, C9orf72, FDXACB1, RP11-416L21.1, TMEM35B, CD163, LYZ, EYA3, RNASE6, PSTPIP2, HLA-DRB4, RNF141, SLC9A4, RP11-209A2.1, CTC-539A10.7, TVP23A, TBC1D7, NUMB, FCER1G, CSTA,
MAP3K7CL, RRN3P1, C4orf33, DAPP1, NMNAT1, GPR84, RNF130, LILRB1, FCAR, RP11-260N14.1, SDHD, KGD4, GTF2H5, MCEMP1, PLBD1, COMMD6, LILRA3, LARP7, CYBB, CD53, PDIA3P1, FCGR2B, C5orf58, SEM1, SS18L2,
TRAC, CARD16, ZEB2, RP13-258O15.1, RP11-48B14.1, RPL10P3, TANK, ZNF302, NPL, PNPLA8, FCGR1BP, SMIM26, DSE, TNF, IL1B, LRRC56, HLA-F, DUSP6, FBXO33, DYNLT1, ATAD3C, CPB1, OLAH, TPTE2P2, AC017079.4,
RPS18P12, ARHGDIB, FGGY, ELOC, RP11-203F10.6, TMEM273, ACTL11P, RP11-275I14.2, RP11-113C12.2, RCBTB2, SHOC2, PHACTR3, CLEC4D, ITSN2, C2orf76, LYVE1, GPR34, PPP2R3C, RP11-771F20.1, RPL36A-HNRNPH2, CPXM2, CKLF-CMTM1, CH17-60O17.11, IGHVII-44-2D, FGR,
ZNF626, RP11-731J8.1, CD3D, TM6SF1, CXCL14, TLR1, CCNH, IGSF6, SIGLEC10, RPS27AP1, PTPRC, PIK3CG, AL592183.1, TET2, RP11-543P15.1, GPR183, UBE2W, MGST2, ZNF277, ZNF665, IAH1, F13A1, MED4, ARHGAP25, GIMAP4,
SYNE4, SELENOK, EIF1B, PLEK, GRM3, CYP4F8, CLEC4E, VCF2, RP11-382D8.5, QPCT, CLDND1, PARP11, CORO1A, NR1I3, RAB27A, P2RX4, AIF1, EVI2A, MRPS33, CERKL, BAZ2B, ZSCAN5A, LRRC49, MILR1, APOBEC3D,
LCMT2, BCL2A1, IL16, PDGFA, LAMTOR3, MYL12A, EYA1, HLA-DMA, STK17B, TNFSF13B, CLEC2D, SYK, SPATA1, SNX20, RP11-705C15.2, GIMAP8, TMEM50B, RP5-1118D24.2, CACNG2, XCL2, SERPINB9, VNN1, MRPS31, CADM1, AP000281.1
